Organism: Homo sapiens
Source: Harmonizome dataset DISEASES Text-mining Gene-Disease Association Evidence Scores
Set type: disease
Association: gene-disease associations from automated text-mining of biomedical literature
Measurement: association by text-mining

Genes (104):
GOT1, HADHA, GOT2, SERPINC1, HP, HPR, F5, LGALS13, PGF, ADAMTS13, PAPPA2, STOX1, F2, FLT1, MTHFR, ADAM12, PMCH, HADH, ACVR2A, HLA-E, F3, PAPPA, VWF, SDC1, HPD,
CTHRC1, APEH, HADHB, INHA, AHSP, PROS1, WWTR1, CTNNA3, EPHX1, FBXW2, THBD, PARVA, KLRC2, CTNNA1, CD46, GSTA1, ALB, LRSAM1, F8, RAET1E, PNMA1, PLG, LHB, CGB7, CGB5,
CORIN, NALF2, SUOX, TGFB3, ACADVL, CDKN1C, CGB3, ITIH4, C5AR1, CGB8, CPT2, LAMP3, ACADS, HSD11B2, TALDO1, PROC, LY75, GPT, SERPINE1, PIGF, CFI, AFP, GSTP1, ERAP1, BBS1,
SH3BP5, HSPA1B, TFPI, TREM1, TNF, VCAM1, FGR, SERPINE2, CD8B, KLRC1, ERVW-1, FN1, HES5, MMP8, ICAM1, ACKR5, HSPA4, APOH, GNB3, ALPG, ALPP, ALPL, TIMP1, TTR, PIGA,
GSTA3, GSTA2, GSTA4, SERPINF2

Set: hellp syndrome
A severe pre-eclampsia characterized by hemolysis, elevated liver enzyme and low platelet count. (Human Disease Ontology, DOID_13133)
